Set: Anorchia
Species: Homo sapiens
Database: Enrichr library Rare Diseases GeneRIF ARCHS4 Predictions
Set type: genes associated with a disease
Resource: https://www.ncbi.nlm.nih.gov/gene/about-generif

Genes (200):
FREM2, MTCP1, WNT6, PLCXD1, CTD-2369P2.12, NME4, INHA, GNRHR, CCDC183, FNDC10, GRAMD1B, TMEM147, IHH, AMHR2, OPN3, SERPINA5, DUSP9, RP11-529A4.7, PLAC1, IGSF1, FGFR4, SP5, AVPR1A, CYP17A1, SEZ6,
CFI, ECI2, TGFBR3, MGARP, IFI27L1, PRDX6, RTL9, CIMIP2B, RPL21P54, HMGN5, MATN3, MTND5P9, VWCE, QPRT, AGT, AMH, DPM3, PDIA6, ELANE, SLC2A14, ELOVL2, PRTN3, OBSL1, TMEM26, GATM,
SLC13A5, TM7SF2, INHBB, GPC3, COL27A1, ZBTB12BP, DDOST, CEBPE, KCNK3, RNASE2, RBP1, ETV4, AC022153.1, CYP21A1P, NR0B2, GSTA3, APOM, GSTT2B, ELP1, ASPSCR1, SMARCA1, DLK1, GPAA1P1, GMFB, DHCR24,
RNF215, ASGR2, KLHDC8B, NR0B1, SMIM1, CTD-2299E8.1, MIF, ASGR1, ACSM3, AC006116.14, GATA6, ERG28, SLC17A9, VN1R51P, NOTUM, SCAP, SERPINF2, CYP11A1, VN1R48P, H2AC1, ARID3A, RPH3AL, SSC4D, METAP1D, ISM2,
MAGEB3, FKBP14, PEG3, HSD17B3, SLC22A31, MATR3, BEX1, KRT74, AHSG, SERPIND1, SULT2A1, IGFBP1, NICOL1, RP5-862P8.2, SLC52A3, ZFAND5, MDK, BRICD5, SLC47A1, GATA5, CYP11B1, ITPA, FDXR, NOSTRIN, NTHL1,
NDUFS8, RPN2, PCCB, SUSD3, CD5L, CSDC2, CTA-246H3.11, TRIM50, FATE1, STAR, REEP6, ACSS3, PPM1K, FDX1, PDE6H, MAGED2, GASK1B, SERPINF1, RP11-758G22.2, AC005758.1, TNXA, MAFF, HS6ST1, SCARB1, SIGLEC11,
MFAP2, MC2R, BPIFB2, RPS15AP36, GIPC2, GSTA1, SEMA4G, FDPS, ZDHHC8BP, AS3MT, KANK4, FSHR, C7, NUDT10, DHRS2, RP11-252I14.1, ITIH2, ZNF449, SPG7, CYP21A2, RTL8A, PRKAR2B, RP4-569D19.5, POR, CLEC18B,
RHBG, CLEC4GP1, APOB, RP11-844P9.2, GATA4, THAP8, MAP3K15, CLEC4M, DHH, YIF1A, NRK, ANO7L1, HSD3B2, ARHGEF33, LYVE1, MPO, CITED1, CES5AP1, MST1P2, KDELR1, DHCR7, HSFX2, MS4A3, LDLR, TMEM97
